sterol transport
Canis lupus familiaris, Gene Ontology annotations

The directed movement of sterols into, out of or within a cell, or between cells, by means of some agent such as a transporter or pore. Sterols are steroids with one or more hydroxyl groups and a hydrocarbon side-chain in the molecule.

Identifier: GO:0015918
Parent terms: is a lipid transport; is a organic hydroxy compound transport
Child terms with annotated genes: cholesterol transport (48); intracellular sterol transport (25)
Aspect: biological process
Evidence codes: IBA biological aspect of ancestor; IEA electronic annotation

Genes annotated directly (2):
- NPC1 (NPC intracellular cholesterol transporter 1): involved in, IBA; IEA
- NPC1L1 (NPC1 like intracellular cholesterol transporter 1): involved in, IBA; IEA

Genes annotated directly: involved in, IEA (9):
OSBP, MTTP, LOC119876012, A0A8I3PDV0, ABCG4, STAR, ABCG5, NPC2, TSPO

Further genes annotated to more specific terms (42):
ABCA1, ABCA5, ABCA7, ABCG1, ABCG8, APOA1, APOA2, APOA4, APOA5, APOB, APOC2, APOE, APOM, ARL8B, ARV1, CD36, DCTN1, GRAMD1A, GRAMD1B, GRAMD1C, LDLRAP1, LIPG, MSR1, OSBPL1A, PIP4K2A,
RELCH, RILP, SCARB1, SOAT1, SOAT2, STARD3, STARD3NL, STARD4, STARD5, STX12, TPCN2, TSPO2, VAPB, VPS4A, VPS51, VPS53, VPS54
